Organism: Sus scrofa
Source: Gene Ontology annotations
Aspect: biological process
Evidence codes: IEA electronic annotation

Genes annotated directly: involved in, IEA (4):
- DGKH (diacylglycerol kinase eta)
- PLA2G10
- PLA2G2A (phospholipase A2 group IIA)
- PLA2G3 (phospholipase A2 group III)

Further genes annotated to more specific terms (17):
- DGKQ (diacylglycerol kinase theta)
- AGPAT1 (1-acylglycerol-3-phosphate O-acyltransferase 1)
- DGKK (diacylglycerol kinase kappa)
- DGKD (diacylglycerol kinase delta)
- DGKA (diacylglycerol kinase alpha)
- DGKZ (diacylglycerol kinase zeta)
- PNPLA3 (patatin like phospholipase domain containing 3)
- LIPI (lipase I)
- PLD2 (phospholipase D2)
- LIPH (lipase H)
- GPAM (glycerol-3-phosphate acyltransferase, mitochondrial)
- DGKB (diacylglycerol kinase beta)
- ABHD5 (abhydrolase domain containing 5, lysophosphatidic acid acyltransferase)
- DGKG (diacylglycerol kinase gamma)
- ABHD8 (abhydrolase domain containing 8)
- PLD1 (phospholipase D1)
- DGKI (diacylglycerol kinase iota)

GO term: phosphatidic acid metabolic process
The chemical reactions and pathways involving phosphatidic acid, any derivative of glycerol phosphate in which both the remaining hydroxyl groups of the glycerol moiety are esterified with fatty acids.
Identifier: GO:0046473
Synonyms: phosphatidic acid metabolism
Parent terms: is a glycerophospholipid metabolic process
Child terms with annotated genes: phosphatidic acid biosynthetic process (18)
